# spindle pole body-nuclear membrane anchor activity

Organism: Nakaseomyces glabratus CBS 138
Source: Gene Ontology annotations
Aspect: molecular function
Evidence codes: IEA electronic annotation

The binding activity of a molecule that brings together a mitotic spindle pole body and the nuclear membrane, in order to maintain specific membrane location of the spindle pole body.

Genes annotated directly (1):
- CAGL0G07359g: enables, IEA

Identifier: GO:0106166
Synonyms: nuclear membrane-spindle pole body anchor activity; spindle pole body nuclear membrane anchor activity
Parent terms: is a protein-membrane adaptor activity; is a spindle pole body anchor activity
